Golgi-associated vesicle membrane (GO:0030660)
Homo sapiens, miEAA, GO Annotations indirect mature

microRNAs (360):
hsa-miR-4455, hsa-miR-2467-3p, hsa-miR-486-3p, hsa-miR-1537-3p, hsa-miR-6090, hsa-miR-6768-5p, hsa-miR-130b-3p, hsa-miR-548a-5p, hsa-miR-95-5p, hsa-miR-511-5p, hsa-miR-511-3p, hsa-miR-6770-3p, hsa-miR-4672, hsa-miR-4753-5p, hsa-miR-548f-3p, hsa-miR-605-5p, hsa-miR-873-5p, hsa-miR-8077, hsa-miR-216a-3p, hsa-miR-4726-3p, hsa-miR-4462, hsa-miR-548ae-5p, hsa-miR-4704-3p, hsa-miR-4781-3p, hsa-miR-595,
hsa-miR-6780b-3p, hsa-miR-1271-5p, hsa-miR-6511a-5p, hsa-miR-433-3p, hsa-miR-6721-5p, hsa-miR-193b-5p, hsa-miR-222-3p, hsa-miR-665, hsa-miR-1303, hsa-miR-548h-3p, hsa-miR-4324, hsa-miR-548ar-3p, hsa-miR-6726-5p, hsa-miR-559, hsa-miR-320a-3p, hsa-miR-7157-5p, hsa-miR-3187-3p, hsa-miR-6086, hsa-miR-548ar-5p, hsa-miR-648, hsa-miR-6722-3p, hsa-miR-6792-3p, hsa-miR-206, hsa-miR-4688, hsa-miR-132-3p,
hsa-miR-2277-3p, hsa-miR-5011-5p, hsa-miR-548ae-3p, hsa-miR-24-3p, hsa-miR-548ay-5p, hsa-miR-892c-5p, hsa-miR-548bb-3p, hsa-miR-425-5p, hsa-miR-622, hsa-miR-3667-3p, hsa-miR-4787-5p, hsa-miR-450b-3p, hsa-miR-4663, hsa-miR-548s, hsa-miR-6886-3p, hsa-miR-3163, hsa-miR-96-5p, hsa-miR-4314, hsa-miR-4646-5p, hsa-miR-548d-3p, hsa-miR-4433a-3p, hsa-miR-4724-5p, hsa-miR-146a-5p, hsa-miR-181b-2-3p, hsa-miR-412-3p,
hsa-miR-4743-5p, hsa-miR-6499-5p, hsa-miR-23b-3p, hsa-miR-636, hsa-miR-4441, hsa-miR-638, hsa-miR-5580-3p, hsa-miR-223-3p, hsa-miR-616-5p, hsa-miR-6890-3p, hsa-miR-3922-5p, hsa-miR-125b-5p, hsa-miR-4722-3p, hsa-miR-526b-5p, hsa-miR-4793-5p, hsa-miR-4713-3p, hsa-miR-548h-5p, hsa-miR-1910-3p, hsa-miR-548j-5p, hsa-miR-6506-5p, hsa-miR-6843-3p, hsa-miR-6758-3p, hsa-miR-1911-5p, hsa-miR-200c-3p, hsa-miR-4424,
hsa-miR-1207-5p, hsa-miR-7158-3p, hsa-miR-6743-5p, hsa-miR-221-3p, hsa-miR-1247-3p, hsa-miR-122b-5p, hsa-miR-4735-5p, hsa-miR-6807-5p, hsa-miR-590-3p, hsa-miR-138-2-3p, hsa-miR-498-5p, hsa-miR-4768-3p, hsa-miR-5192, hsa-miR-1200, hsa-miR-651-5p, hsa-miR-650, hsa-miR-197-3p, hsa-miR-1915-3p, hsa-miR-4716-5p, hsa-miR-4257, hsa-miR-4680-5p, hsa-miR-200b-3p, hsa-miR-8084, hsa-miR-16-1-3p, hsa-miR-548b-5p,
hsa-miR-6500-3p, hsa-miR-93-5p, hsa-miR-548j-3p, hsa-miR-4284, hsa-miR-921, hsa-miR-5196-3p, hsa-miR-1278, hsa-miR-603, hsa-miR-329-3p, hsa-miR-4643, hsa-miR-548i, hsa-miR-4697-3p, hsa-miR-4691-5p, hsa-miR-4279, hsa-miR-142-3p, hsa-miR-218-5p, hsa-miR-4775, hsa-miR-3155b, hsa-miR-377-5p, hsa-miR-133b, hsa-miR-6073, hsa-miR-888-3p, hsa-miR-548a-3p, hsa-miR-4292, hsa-miR-4682,
hsa-miR-3192-5p, hsa-miR-145-5p, hsa-miR-548w, hsa-miR-642b-3p, hsa-miR-544b, hsa-miR-501-5p, hsa-miR-484, hsa-miR-6749-3p, hsa-miR-574-5p, hsa-miR-6747-3p, hsa-miR-6791-5p, hsa-miR-6840-3p, hsa-miR-5697, hsa-miR-3692-5p, hsa-miR-6824-5p, hsa-miR-20a-5p, hsa-miR-548av-5p, hsa-miR-4420, hsa-miR-4465, hsa-miR-362-3p, hsa-miR-548y, hsa-miR-504-5p, hsa-miR-23a-3p, hsa-miR-4528, hsa-miR-7160-5p,
hsa-miR-5587-5p, hsa-miR-3155a, hsa-miR-619-5p, hsa-miR-101-3p, hsa-miR-372-5p, hsa-miR-200a-3p, hsa-miR-5689, hsa-miR-32-5p, hsa-miR-588, hsa-miR-937-5p, hsa-miR-1306-5p, hsa-miR-451a, hsa-miR-128-3p, hsa-miR-6789-5p, hsa-miR-6754-5p, hsa-miR-181b-3p, hsa-miR-642a-3p, hsa-miR-342-3p, hsa-miR-5590-3p, hsa-miR-377-3p, hsa-miR-5739, hsa-miR-548e-3p, hsa-miR-496, hsa-miR-6071, hsa-miR-4762-3p,
hsa-miR-93-3p, hsa-miR-548d-5p, hsa-miR-7977, hsa-miR-548ap-5p, hsa-miR-1298-5p, hsa-miR-6813-5p, hsa-miR-548aq-3p, hsa-miR-8054, hsa-miR-6827-5p, hsa-miR-381-3p, hsa-let-7a-5p, hsa-miR-3691-5p, hsa-miR-6730-3p, hsa-miR-3620-3p, hsa-miR-6809-5p, hsa-miR-190a-3p, hsa-miR-4435, hsa-miR-320b, hsa-miR-548bb-5p, hsa-miR-653-3p, hsa-miR-4278, hsa-miR-6764-5p, hsa-miR-516a-5p, hsa-miR-204-3p, hsa-miR-548ak,
hsa-miR-769-3p, hsa-miR-92a-3p, hsa-miR-4772-3p, hsa-miR-3612, hsa-miR-580-5p, hsa-miR-1909-3p, hsa-miR-3174, hsa-miR-664a-3p, hsa-miR-5091, hsa-miR-6801-5p, hsa-miR-4494, hsa-miR-99a-5p, hsa-miR-335-3p, hsa-miR-429, hsa-miR-6836-5p, hsa-miR-5007-3p, hsa-miR-6085, hsa-miR-494-3p, hsa-miR-6848-3p, hsa-miR-4255, hsa-miR-7158-5p, hsa-miR-1827, hsa-miR-148b-3p, hsa-miR-4763-3p, hsa-miR-375-3p,
hsa-miR-183-5p, hsa-miR-100-5p, hsa-miR-624-5p, hsa-miR-499b-5p, hsa-miR-4467, hsa-miR-25-3p, hsa-miR-548aq-5p, hsa-miR-1324, hsa-miR-302f, hsa-miR-6132, hsa-miR-5189-3p, hsa-miR-940, hsa-miR-6820-5p, hsa-miR-203b-3p, hsa-miR-3613-3p, hsa-miR-4310, hsa-miR-6777-3p, hsa-miR-670-3p, hsa-miR-4270, hsa-miR-26b-5p, hsa-miR-185-5p, hsa-miR-335-5p, hsa-miR-3914, hsa-miR-2116-3p, hsa-miR-7107-5p,
hsa-miR-4300, hsa-miR-371a-5p, hsa-miR-3655, hsa-miR-186-5p, hsa-miR-142-5p, hsa-miR-6893-5p, hsa-miR-548l, hsa-miR-4785, hsa-miR-144-3p, hsa-miR-548z, hsa-miR-3924, hsa-miR-938, hsa-miR-371b-5p, hsa-miR-1-3p, hsa-miR-5591-5p, hsa-miR-548at-3p, hsa-miR-483-5p, hsa-miR-21-5p, hsa-miR-4306, hsa-miR-6083, hsa-miR-3674, hsa-miR-8485, hsa-miR-548am-3p, hsa-miR-8065, hsa-miR-548aj-3p,
hsa-miR-548k, hsa-miR-548x-3p, hsa-miR-130a-3p, hsa-miR-548au-5p, hsa-miR-219b-3p, hsa-miR-551b-5p, hsa-miR-548ah-3p, hsa-miR-4639-5p, hsa-miR-127-5p, hsa-miR-548o-5p, hsa-miR-6808-5p, hsa-miR-6728-3p, hsa-miR-6888-5p, hsa-miR-373-5p, hsa-miR-431-5p, hsa-miR-548am-5p, hsa-miR-5000-5p, hsa-miR-26a-5p, hsa-miR-1234-3p, hsa-miR-920, hsa-miR-5702, hsa-miR-615-3p, hsa-miR-4266, hsa-miR-4649-3p, hsa-miR-6867-5p,
hsa-miR-548ac, hsa-miR-3177-5p, hsa-miR-4644, hsa-miR-3663-5p, hsa-miR-150-5p, hsa-miR-1976, hsa-miR-548ab, hsa-miR-1297, hsa-miR-548ay-3p, hsa-miR-216b-3p, hsa-miR-30b-5p, hsa-miR-23a-5p, hsa-miR-4490, hsa-miR-4701-5p, hsa-miR-548ad-5p, hsa-miR-548az-3p, hsa-miR-6727-3p, hsa-miR-133a-3p, hsa-miR-5701, hsa-miR-4303, hsa-miR-548as-5p, hsa-miR-6131, hsa-miR-3178, hsa-miR-4695-5p, hsa-miR-103a-3p,
hsa-miR-509-3p, hsa-miR-568, hsa-miR-466, hsa-miR-4755-3p, hsa-miR-324-5p, hsa-miR-4264, hsa-miR-1277-5p, hsa-miR-3681-3p, hsa-miR-3941, hsa-miR-548c-5p
